Organism: Homo sapiens
Source: Gene Ontology annotations
Aspect: biological process
Evidence codes: IDA direct assay; IEA electronic annotation; IMP mutant phenotype; ISS sequence or structural similarity

Genes annotated directly (17):
- AMBRA1 (autophagy and beclin 1 regulator 1): involved in, IDA PMID:30513302; IEA
- BCL6 (BCL6 transcription repressor): involved in, IMP PMID:20935202; IMP PMID:22387553
- CD46 (CD46 molecule): involved in, IDA PMID:12540904
- CR1 (complement C3b/C4b receptor 1 (Knops blood group)): involved in, IDA PMID:25742728
- DUSP10 (dual specificity phosphatase 10): involved in, IMP PMID:22387553
- FOXO3 (forkhead box O3): involved in, IDA PMID:30513302
- FOXP3 (forkhead box P3): involved in, IDA PMID:30513302
- HLA-G (major histocompatibility complex, class I, G): involved in, IMP PMID:20448110
- IL2 (interleukin 2): involved in, IEA
- IL4I1 (interleukin 4 induced 1): involved in, IDA PMID:25778793; IEA
- KAT5 (lysine acetyltransferase 5): involved in, IDA PMID:24835996; IEA
- LILRB2 (leukocyte immunoglobulin like receptor B2): involved in, IMP (occurs in mature CD14-positive dermal dendritic cell) PMID:20448110
- LILRB4 (leukocyte immunoglobulin like receptor B4): involved in, IDA PMID:20935202; IDA PMID:22387553
- SOCS1 (suppressor of cytokine signaling 1): involved in, IMP PMID:22387553
- SOX12 (SRY-box transcription factor 12): involved in, ISS; IEA
- TGFB1 (transforming growth factor beta 1): involved in, IEA
- VSIR (V-set immunoregulatory receptor): involved in, IMP PMID:24691993

Further genes annotated to more specific terms (3):
HLA-DRA, HLA-DRB1, KLHL25

GO term: positive regulation of regulatory T cell differentiation
Any process that activates or increases the frequency, rate or extent of differentiation of regulatory T cells.
Identifier: GO:0045591
Synonyms: positive regulation of regulatory T lymphocyte differentiation; positive regulation of regulatory T-cell differentiation; positive regulation of regulatory T-lymphocyte differentiation; positive regulation of suppressor T cell differentiation; positive regulation of suppressor T-cell differentiation; up regulation of regulatory T cell differentiation
Parent terms: is a positive regulation of T cell differentiation; is a regulation of regulatory T cell differentiation
Regulates: positively regulates regulatory T cell differentiation
Child terms with annotated genes: positive regulation of CD4-positive, CD25-positive, alpha-beta regulatory T cell differentiation (4)
